cardiovascular system disease
Rattus norvegicus, Rat Genome Database disease ontology annotations

A disease of anatomical entity which occurs in the blood, heart, blood vessels or the lymphatic system that passes nutrients (such as amino acids and electrolytes), gases, hormones, blood cells or lymph to and from cells in the body to help fight diseases and help stabilize body temperature and pH to maintain homeostasis.

Identifier: DOID:1287
Synonyms: cardiovascular disease; cardiovascular diseases; disease of subdivision of hemolymphoid system
Parent terms: is a disease of anatomical entity
Child terms with annotated genes: autoimmune disease of cardiovascular system (118); cardiovascular organ benign neoplasm (189); heart disease (2746); cardiovascular cancer (54); vascular disease (2797); Cardiovascular Abnormalities (1106); Cardiovascular Pregnancy Complications (4)
Further genes annotated only to more specific terms: 3618
Evidence codes: IEP expression pattern; ISO sequence orthology

Genes annotated directly (180):
- Abcc6: ISO from ClinVar PMID:10811882
- Acad9: ISO from ClinVar PMID:20816094
- Ace: ISO from CTD PMID:11498459
- Add1: ISO from GAD PMID:15118671
- Adipoq: ISO PMID:16644713; ISO PMID:16822679; ISO PMID:17893004 | disease progression, ISO PMID:22207678
- Adrb1: ISO from CTD PMID:11436944
- Adrb2: ISO from GAD PMID:15118671
- Ager: IEP PMID:20056977 | susceptibility, ISO PMID:12606536; ISO PMID:20040351
- Agt: ISO from GAD PMID:15118671; ISO from CTD PMID:16544732
- Alb: ISO from CTD PMID:8431628
- Alms1: ISO from ClinVar PMID:25741868
- Alpk3: ISO from ClinVar PMID:25741868
- Ank2: ISO from ClinVar PMID:23861362
- Apc: ISO from ClinVar PMID:25741868
- Apoa1 (apolipoprotein A1): ISO from GAD PMID:15118671
- Apoa4: ISO from GAD PMID:15118671; ISO PMID:21569504
- Apob: ISO from GAD PMID:15118671; ISO from CTD PMID:16544732; ISO from ClinVar PMID:25741868 | susceptibility, ISO PMID:27578115
- Apoc3: ISO from CTD PMID:16544732
- Apoe: ISO from GAD PMID:15118671; ISO from CTD PMID:16544732
- Asxl3: ISO from ClinVar PMID:25741868
- Axin2: ISO from ClinVar PMID:21472303
- Bard1: ISO from ClinVar PMID:24033266
- Bicd2: ISO from ClinVar PMID:28492532
- Blm: ISO from ClinVar PMID:25741868
- Bmpr1a: ISO from ClinVar PMID:25741868
- Braf: ISO from ClinVar PMID:17704260
- Brca2: ISO from ClinVar PMID:10882858
- Capn3: ISO from ClinVar PMID:14981715
- Card11: ISO from ClinVar PMID:28492532
- Cbs: ISO from CTD PMID:16791140
- Ccl2: ISO PMID:15627719; ISO from CTD PMID:16332659
- Cd40lg: ISO PMID:17314326 | severity, ISO PMID:21303961
- Cfh: ISO PMID:23296223
- Chek2: ISO from ClinVar PMID:10617473
- Chrnb2: ISO from ClinVar PMID:26467025
- Coasy: ISO from ClinVar PMID:25741868
- Col12a1: ISO from ClinVar PMID:16199547
- Col1a2: ISO from ClinVar PMID:28492532
- Col3a1 (collagen type III alpha 1 chain): ISO from ClinVar PMID:15365990
- Col4a1: ISO from ClinVar PMID:17078022
- Col5a1: ISO from ClinVar PMID:19344236
- Col5a2: ISO from ClinVar PMID:28492532
- Col9a1 (collagen type IX alpha 1 chain): ISO from ClinVar PMID:28492532
- Cps1: ISO from ClinVar PMID:21120950
- Cr2: ISO from ClinVar PMID:28492532
- Crp: ISO from CTD PMID:12876635; ISO PMID:15735209 | susceptibility, ISO PMID:20412290
- Cst3: ISO from CTD PMID:21356263
- Ctnna1: ISO from ClinVar PMID:28492532
- Cubn: ISO from ClinVar PMID:25741868
- Cxcl10 (C-X-C motif chemokine ligand 10): ISO from CTD PMID:29114965
- Cyp2c6: ISO from CTD PMID:20978260
- Ddah1: susceptibility, ISO PMID:16444868
- Des: ISO from ClinVar PMID:10717012
- Dmd: ISO from ClinVar PMID:25741868
- Dnah11: ISO from ClinVar PMID:24033266
- Dsp: ISO from ClinVar PMID:25741868
- Dst: ISO from ClinVar PMID:25741868
- Dync1h1 (dynein cytoplasmic 1 heavy chain 1): ISO from ClinVar PMID:28492532
- Dync2h1 (dynein cytoplasmic 2 heavy chain 1): ISO from ClinVar PMID:23339108
- Dyrk1a: ISO from ClinVar PMID:25741868
- Edn1: ISO from CTD PMID:16332659
- Enpp1: ISO PMID:21282363
- Erbin: ISO from ClinVar PMID:28492532
- Etfdh: ISO from ClinVar PMID:16510302
- Eya4 (EYA transcriptional coactivator and phosphatase 4): ISO from ClinVar PMID:25741868
- Fbn1: ISO from ClinVar PMID:10486319
- Fbn2: ISO from ClinVar PMID:24033266
- Fgb: disease progression, ISO PMID:18278190
- Flnc: ISO from ClinVar PMID:25741868
- Foxp1: ISO from ClinVar PMID:28492532
- Fto: sexual dimorphism, ISO PMID:20400278
- Gaa: ISO from ClinVar PMID:18414213
- Gabra1: ISO from ClinVar PMID:28492532
- Gh1: ISO from CTD PMID:17324600
- Ghrl: ISO PMID:20930430
- Gipr: ISO PMID:17624916
- Gjb2: ISO from ClinVar PMID:10376574
- Gpsm2: ISO from ClinVar PMID:22578326
- Gpx1: ISO from CTD PMID:14573732 | susceptibility, ISO PMID:15331559
- Gpx3 (glutathione peroxidase 3): ISO PMID:27609361 | disease progression, ISO PMID:18941641 | severity, ISO PMID:22719980 | susceptibility, ISO PMID:24819036
- Grin2b: ISO from ClinVar PMID:25741868
- Grk2: ISO from CTD PMID:26032411
- Grk5: ISO from CTD PMID:26032411
- Gstt1: severity, ISO PMID:15927971
- Gucy2e: ISO from ClinVar PMID:10951519
- Gys1: severity, ISO PMID:17356695
- Hba-a1: susceptibility, ISO PMID:34774109
- Hbb-b1: ISO from ClinVar PMID:11830454
- Hp: ISO PMID:10606363; ISO from CTD PMID:19769483
- Hspa1a: disease progression, ISO PMID:23321917
- Hspa1b: disease progression, ISO PMID:23321917
- Icam1: ISO from CTD PMID:16332659
- Il17a: ISO from CTD PMID:29114965
- Il1rn: ISO from CTD PMID:29114965
- Kbtbd13 (kelch repeat and BTB domain containing 13): ISO from ClinVar PMID:28492532
- Kcnh2: ISO from ClinVar PMID:10973849
- Kcnq1: ISO from ClinVar PMID:10560595
- Kdm5c: ISO from ClinVar PMID:25741868
- Lama4: ISO from ClinVar PMID:25741868
- Ldb3: ISO from ClinVar PMID:25741868
- Lipg: ISO PMID:16023652
- Lmna: ISO from ClinVar PMID:10580070
- Lpl (lipoprotein lipase): ISO from CTD PMID:16544732
- Lzts1: ISO from ClinVar PMID:28492532
- Med12 (mediator complex subunit 12): ISO from ClinVar PMID:25741868
- Med13l: ISO from ClinVar PMID:25741868
- Mfn2: ISO from ClinVar PMID:28492532
- Mpo: ISO PMID:12694338; ISO from CTD PMID:19326902
- Msh3: ISO from ClinVar PMID:25741868
- Mthfr: ISO PMID:12187094; ISO from CTD PMID:16958597
- Mybpc3: ISO from ClinVar PMID:16199547
- Myh3: ISO from ClinVar PMID:25741868
- Myh6: ISO from ClinVar PMID:25741868
- Mylk: ISO from ClinVar PMID:25741868
- Mylk2: ISO from ClinVar PMID:25741868
- Mypn: ISO from ClinVar PMID:25741868
- Myrf: ISO from ClinVar PMID:25741868
- Nadk2: ISO from ClinVar PMID:28492532
- Neb: ISO from ClinVar PMID:25205138
- Nos3: ISO from CTD PMID:12947532
- Notch1: ISO from ClinVar PMID:15472075
- Nppb: ISO from CTD PMID:19220183
- Npr2: ISO from ClinVar PMID:28492532
- Npy: ISO from CTD PMID:9812770
- Nthl1: ISO from ClinVar PMID:25741868
- Opa1: ISO from ClinVar PMID:11440988
- Otog: ISO from ClinVar PMID:25741868
- P3h1: ISO from ClinVar PMID:25741868
- Pik3cd: ISO from ClinVar PMID:28492532
- Plaur: ISO PMID:22119508
- Plcg2: ISO from ClinVar PMID:25741868
- Plod3: ISO from ClinVar PMID:28492532
- Pnkp: ISO from ClinVar PMID:17576681
- Pole: ISO from ClinVar PMID:24033266
- Pon1 (paraoxonase 1): ISO from CTD PMID:15169886
- Pon2: ISO from CTD PMID:19152805
- Pparg: susceptibility, ISO PMID:18417957
- Ppargc1a: susceptibility, ISO PMID:18162502
- Prkar1a: ISO from ClinVar PMID:25741868
- Psmg2: ISO from ClinVar PMID:28492532
- Ptgs2: ISO from CTD PMID:17518513; ISO PMID:21843325
- Ptpn11: ISO from ClinVar PMID:11992261
- Rbm20: ISO from ClinVar PMID:25741868
- Rpl3l: ISO from ClinVar PMID:25741868
- Ryr1: ISO from ClinVar PMID:11873057
- Ryr2: ISO from ClinVar PMID:12459180
- Scn11a: ISO from ClinVar PMID:25741868
- Scn2a: ISO from ClinVar PMID:12620097
- Scn4a: ISO from ClinVar PMID:1310898
- Scn5a: ISO from ClinVar PMID:23098067
- Sele: ISO from CTD PMID:16332659
- Setbp1: ISO from ClinVar PMID:28492532
- Sgsh: ISO from ClinVar PMID:28492532
- Slc12a2: ISO from CTD PMID:15135928
- Slc22a5: ISO from ClinVar PMID:15714519
- Slc2a10: ISO from ClinVar PMID:17935213
- Slc39a13: ISO from ClinVar PMID:28492532
- Sort1 (sortilin 1): ISO from CTD PMID:25805502
- Sos1: ISO from ClinVar PMID:25741868
- Spata7: ISO from ClinVar PMID:25741868
- Spg11: ISO from ClinVar PMID:18079167
- Sptan1: ISO from ClinVar PMID:25741868
- Stat1: ISO from ClinVar PMID:28492532
- Stxbp1: ISO from ClinVar PMID:20887364
- Tgfbr2: ISO from ClinVar PMID:25741868
- Tlr9: ISO PMID:20604744
- Tnni3: ISO from ClinVar PMID:12531876
- Tnnt2: ISO from CTD PMID:14761428; ISO from ClinVar PMID:25741868
- Trdn: ISO from ClinVar PMID:22422768
- Tsc2: ISO from ClinVar PMID:25741868
- Ubr1: ISO PMID:19006206
- Ung: ISO from ClinVar PMID:17029639
- Usf1: ISO PMID:16699592
- Vcam1: ISO from CTD PMID:16332659
- Vrk1: ISO from ClinVar PMID:18414213
- Vwf: ISO from CTD PMID:16332659
- Wdr81: ISO from ClinVar PMID:25741868
- Xdh (xanthine dehydrogenase): treatment, ISO PMID:23192770
- Yars2: ISO from ClinVar PMID:25741868
- Zfp469: ISO from ClinVar PMID:28492532

Genes annotated directly: ISO from ClinVar (14):
- Adnp (activity-dependent neuroprotector homeobox)
- Ash1l (ASH1 like histone lysine methyltransferase)
- Atp2b1 (ATPase plasma membrane Ca2+ transporting 1)
- Csnk2a1 (casein kinase 2 alpha 1)
- Hnrnpu (heterogeneous nuclear ribonucleoprotein U)
- mt-Nd4 (NADH dehydrogenase 4, mitochondrial)
- Myh15 (myosin, heavy chain 15)
- Pdx1 (pancreatic and duodenal homeobox 1)
- Pnpla3 (patatin like domain 3, 1-acylglycerol-3-phosphate O-acyltransferase)
- Ppp2r5d (protein phosphatase 2, regulatory subunit B', delta)
- Prkg1 (protein kinase cGMP-dependent 1)
- Syne4 (spectrin repeat containing nuclear envelope family member 4)
- Tnxb (tenascin XB)
- Triobp (TRIO and F-actin binding protein)

Shown not to apply (2):
- Agt : no association, ISO PMID:8523390
- Kif6 (kinesin family member 6)
